GO term: wybutosine biosynthetic process
Species: Mus musculus
Database: Gene Ontology annotations
Description: The chemical reactions and pathways resulting in the formation of wybutosine, 3H-imidazo[1,2-alpha]purine-7-butanoic acid, 4,9-dihydro- alpha-[(methoxycarbonyl)amino]- 4,6-dimethyl-9-oxo- 3-beta-D-ribofuranosyl methyl ester, a modified nucleoside found in some tRNA molecules.
Identifier: GO:0031591
Synonyms: yW biosynthesis; yW biosynthetic process
Parent terms: is a tRNA modification; is a glycosyl compound biosynthetic process
Aspect: biological process
Evidence codes: IBA biological aspect of ancestor; IEA electronic annotation; ISO sequence orthology; ISS sequence or structural similarity

Genes annotated directly (1):
- Tyw5 (tRNA-yW synthesizing protein 5): involved in, ISS; IBA; IEA; ISO

Genes annotated directly: involved in, IBA (4):
- Lcmt2 (leucine carboxyl methyltransferase 2)
- Tyw1 (tRNA-yW synthesizing protein 1 homolog (S. cerevisiae))
- Tyw2 (tRNA wybutosine-synthesizing protein 2)
- Tyw3 (tRNA-yW synthesizing protein 3 homolog (S. cerevisiae))
